Organism: Homo sapiens
Source: miEAA, miRTarBase mature

microRNAs (28):
hsa-miR-4639-3p, hsa-miR-6501-5p, hsa-miR-124-3p, hsa-miR-3664-5p, hsa-miR-367-5p, hsa-miR-4763-3p, hsa-miR-3910, hsa-miR-4477b, hsa-miR-6808-5p, hsa-miR-1267, hsa-miR-3944-5p, hsa-miR-744-3p, hsa-miR-3714, hsa-miR-1304-3p, hsa-miR-122-5p, hsa-miR-6893-5p, hsa-miR-1182, hsa-miR-3135b, hsa-miR-6794-3p, hsa-miR-3652, hsa-miR-940, hsa-miR-504-3p, hsa-miR-506-3p, hsa-miR-4746-3p, hsa-miR-7856-5p,
hsa-miR-4423-5p, hsa-miR-4430, hsa-miR-1207-5p

microRNA set: COL13A1
